GO term: ubiquinone binding
Species: Macaca mulatta
Database: Gene Ontology annotations
Description: Binding to ubiquinone, a quinone derivative with a tail of isoprene units.
Identifier: GO:0048039
Synonyms: coenzyme Q binding
Parent terms: is a quinone binding
Aspect: molecular function
Evidence codes: IBA biological aspect of ancestor; IEA electronic annotation

Genes annotated directly (6):
- SDHD (succinate dehydrogenase complex subunit D): enables, IBA
- COQ10A (coenzyme Q10A): enables, IEA
- LOC711326 (succinate dehydrogenase complex, subunit D, integral membrane protein): enables, IBA
- ETFDH (electron transfer flavoprotein dehydrogenase): enables, IEA
- COQ10B (coenzyme Q10B): enables, IEA
- ND4 (NADH dehydrogenase subunit 4): enables, IBA
